autosomal recessive intellectual developmental disorder 63
Saccharomyces cerevisiae S288C, Alliance of Genome Resources disease annotations

An autosomal recessive intellectual developmental disorder that has material basis in homozygous mutation in the CAMK2A gene on chromosome 5q32.

Identifier: DOID:0081224
Synonyms: INTELLECTUAL DISABILITY, AUTOSOMAL RECESSIVE 63; mental retardation, autosomal recessive 63; MRT63
Parent terms: is a autosomal recessive intellectual developmental disorder
Evidence codes: IEA electronic annotation

Associated genes (1):
- RCK2 (serine/threonine protein kinase RCK2): implicated via orthology, IEA based on CAMK2A (Hsa)
